Organism: Homo sapiens
Source: miEAA, miRTarBase mature

microRNAs (2):
hsa-let-7b-5p, hsa-miR-484

microRNA set: DDX28
